Set: thanatophoric dysplasia
Species: Homo sapiens
Database: Harmonizome dataset DISEASES Text-mining Gene-Disease Association Evidence Scores
Description: An osteochondrodysplasia that results_in short arms and legs with excess folds of skin. (Human Disease Ontology, DOID_13481)
Set type: disease
Association: gene-disease associations from automated text-mining of biomedical literature
Measurement: association by text-mining

Genes (46):
FGFR3, FGFR2, STAT1, FGF1, SPRY1, FRS2, IHH, FGF3, FMOD, FGFR1, CBL, FGF17, RAB23, STAT5B, PTHLH, SMURF1, FGF8, OFD1, SPRY2, COL2A1, ARID1B, COL10A1, LMAN1, EVC, COMP,
CLPS, PSIP1, SLC26A2, FGF9, CDKN1A, PTK2B, PTH1R, BMPR1A, PTH, NCOA1, STAT5A, FGFR4, FGF2, FKTN, TYK2, PTPN11, STAT3, BGN, LIG3, HSPG2, SOX9
